# Helicobacter pylori (H. pylori) infection in conditions classified elsewhere and of unspecified site

Organism: Homo sapiens
Source: DisGeNET, all sources
Class: Disease or Syndrome

Score 0.1 to 0.3 (18):
- ABO (ABO, alpha 1-3-N-acetylgalactosaminyltransferase and alpha 1-3-galactosyltransferase)
- BCL2 (BCL2 apoptosis regulator)
- CYP2C19 (cytochrome P450 family 2 subfamily C member 19)
- GAST (gastrin)
- IFNG (interferon gamma)
- IL1B (interleukin 1 beta)
- IL1RN (interleukin 1 receptor antagonist)
- IL6 (interleukin 6)
- CXCL8 (C-X-C motif chemokine ligand 8)
- IL10 (interleukin 10)
- MT-CO2 (mitochondrially encoded cytochrome c oxidase II)
- MUC5AC (mucin 5AC, oligomeric mucus/gel-forming)
- PTGS2 (prostaglandin-endoperoxide synthase 2)
- S100A8 (S100 calcium binding protein A8)
- TLR4 (toll like receptor 4)
- TNF (tumor necrosis factor)
- TP53 (tumor protein p53)
- MTCO2P12 (MT-CO2 pseudogene 12)

Score below 0.1, mostly text-mined (575):
JAG1, IL17A, PTPN11, TLR2, NOD1, CDKN2A, CTNNB1, IL1A, MIR146A, BIRC3, ATP12A, ATP4A, CDX2, DECR1, FUT4, HSPD1, MIF, STAT3, BCL10, MALT1, GKN1, RUNX3, IL2, IL18, PGC,
MAPK1, SPP1, TFF2, MIR155, CDH1, EGFR, FUT2, MMP7, MPO, MUC1, AICDA, OR10A4, APEX1, CAT, CD14, CEACAM5, CRP, DEFB1, EGF, EPHB2, FOS, FUT5, FUT7, HLA-DQA1, IFI27,
LEP, MDM2, MYD88, SERPINE1, ABCB1, PSMD9, CCL5, TGFB1, TLR1, VEGFA, NR1I2, ZNRD2, DCTN6, FUT9, TBC1D9, REM1, TMED7, HSPA14, SMOX, POFUT3, GGTLC1, DDX53, POFUT4, TICAM2, TMED7-TICAM2,
LOC102724197, H3P23, ACTB, BAX, BGN, CD44, DCN, F2R, FHIT, FOSB, GATA3, GPI, GSTM1, IL4, JUN, JUNB, JUND, LGALS3, MBL2, MCL1, MGMT, MLH1, MT-CO1, MYC, SERPINB2,
PPARG, PTGS1, S100A9, CCL2, SST, ZEB1, TLR5, CD274, TLR9, PGPEP1, SLC52A2, IL33, PWAR1, LINC01672, ADA, AKT1, CCKBR, CDX1, CHI3L1, CLU, MAPK14, CSK, CTSZ, CYP2B6, ACE,
NQO1, DNASE1, HBEGF, MARK2, ERBB2, ETS2, FKBP1A, FKBP1B, FKBP2, FKBP3, FKBP4, FKBP5, GGT1, GJB1, HSPA4, IL2RA, IL12B, ISG20, LTBR, MAD2L1, MTHFR, MUC6, MXI1, NFKB1, NKTR,
ODC1, OGG1, PEBP1, PLAU, PLG, PPARD, PRKAA1, RPL4, SIAH2, SOX2, SRM, TFF1, TRAF1, TXNRD1, PSCA, HSD17B6, ALKBH1, IL32, ABCG2, ABCB6, CDK2AP2, SUB1, RPP14, FKBP9, SIRT1,
PPIL2, HPGDS, LAMTOR2, FOXP3, IL23A, SF3B6, PPIL1, FKBP7, PPIL3, CTNNBL1, RGMA, PLAAT1, CIP2A, FKBP10, NOD2, PPIL4, TSLP, GKN2, PPIL6, MIR223, MIR320A, MIR375, MIR490, GGTLC5P, GGTLC3,
GGT2P, GGTLC4P, H3P8, H3P10, PARP1, AGT, ALB, ANXA1, APC, FAS, FASLG, AQP3, AREG, ASIP, ASPA, ATF3, CCND1, BCL3, CEACAM1, CXCR5, KLF5, C3, CACNA1F, CAD, CALR,
CAMP, CASP1, CASP3, CASP8, CAV1, CBR1, CBS, CCND3, CD40, CD58, CD69, CD74, CDKN1B, CTSC, CCR7, CP, CRK, CRYZ, CTNND1, CTSK, CYBA, CYLD, CYP3A4, DEFA5, DEFB4A,
DHFR, DHODH, DLAT, DOCK3, E2F1, EEF1A1, EGR1, CTTN, ENO1, F2RL1, F12, FASN, FAT1, FCGR3A, FCGR3B, FCN2, FOXM1, FLNC, FUT3, GCHFR, GJA1, GLB1, GLUL, CXCR3, GPX3,
CXCL1, PDIA3, GSK3B, GSTT1, GTF2H1, HDGF, HFE, HGF, HIC1, HIF1A, HLA-DPB1, HLA-DQB1, HLA-DRB1, HMOX1, HNF4A, HPGD, HPN, HRH2, HSPA1A, HSPA1B, HSPA2, HSPA5, HSPB1, HSPB2, HSP90AA1,
ICAM1, IDS, IFNGR1, IGF2, IGF2R, IGFBP1, IL4R, CXCR1, IL9, CXCR2, IL12A, IMPDH2, IDO1, IRAK1, JAK1, JAK2, L1CAM, RPSA, LECT2, LGALS8, LPA, LTA, SMAD7, MEFV, MET,
MKI67, MMP1, MMP9, MNAT1, ABCC1, MTAP, NR4A2, MUC4, NCAM1, NCF2, NUCLEOLIN, NGF, NOS2, PNP, NRAS, OMP, PAEP, PRDX1, PDB1, PDCD1, PDE6C, PGR, PIK3CA, PIK3CB, PIK3CD,
PIK3CG, PITX1, PKD1, PKM, PLA2G2A, PLD1, POU5F1, MED1, PPBP, CTSA, MAP2K7, PSMD7, PTGDS, PTK6, PXN, RAB27A, RAC1, RALA, RB1, RELA, RIT2, ROS1, RREB1, S100A12, CCL19,
CCL20, SDC1, CXCL12, SET, SGK1, SHH, SIAH1, SLPI, SMARCD1, SOD1, SOD2, SPTAN1, TRIM21, SYK, SYT1, TAC1, ADAM17, TERT, TFRC, THBS1, TP73, TWIST1, TXN, UBE2V1, UCN,
VASP, VAV1, VDR, TRPV1, WNT5A, WNT6, YWHAE, CXCR4, AIMP2, FOSL1, PNPLA4, ARID1A, PLA2G10, LGR5, TP63, EIF3B, S1PR4, TNFSF13, TNFSF10, DLK1, KAT2B, CDK5R1, ARHGEF7, SQSTM1, HSPB3,
NOL3, CLDN2, MTA1, ARHGEF2, KLF4, LONP1, GRAP2, ATG5, HDAC6, CHAF1A, RABEPK, LANCL1, RACK1, YAP1, CIB1, ANP32B, CXCL13, AHSA1, KHDRBS1, CTCF, TNFSF13B, EBNA1BP2, WDHD1, POLG2, SIRT2,
WDTC1, WWC1, ZNF629, TPSD1, NUP62, TMEFF2, RNF19A, POLDIP2, TES, CHIA, IL37, FLVCR1, SETD2, A1CF, DUOX2, IL22, ASCC1, SBDS, A4GNT, DCTN4, CLDN18, ISYNA1, WWOX, RTEL1, MAP3K20,
IL17D, PTOV1, ATG16L1, SLC52A1, IMPACT, BATF3, IL17RB, PAG1, DEFB103B, MYDGF, ZNF253, CD177, MCOLN1, KIDINS220, MIB1, IL21, TRPV4, TP53AIP1, IFIH1, GORASP1, WNK1, CHAC1, IRX1, RTL10, ALPK1,
WNT10A, ZNF436, CLPB, ARHGAP24, ROPN1L, PPP1R1B, TCHP, HAVCR2, HELZ2, DCLK3, TIFA, DNER, MUC16, EGLN3, IL17F, CDCA5, AZIN2, DBA2, TIRAP, TNFRSF13C, RBM45, DOCK11, GATA5, ZNF664, ZNF569,
CT83, IL27, ASPM, IFNL3, ZNF763, ARMH1, GADL1, ASPG, THEMIS, PEDS1, PEDS1-UBE2V1, MIRLET7C, MIR106B, MIR140, MIR141, MIR142, MIR152, MIR200B, MIR21, MIR27A, MIR27B, MIR29B1, MIR30B, MIR30D, MIR34A,
MIR34B, DEFB103A, MIR135B, MIR370, HNP1, MIR146B, MIR499A, MBOAT4, POU5F1P3, POU5F1P4, NCF1, MUC5B, CCR2, MIR543, MIR365B, DEFB4B, MIR3178, MIR4795, MIR4496, MIR6856, MIR6807, LOC102724560, UPK3B, H3P28, H3P40

UMLS: C0374997
